negative regulation of UDP-N-acetylglucosamine biosynthetic process
Xenopus tropicalis, Gene Ontology annotations

Any process that stops, prevents or reduces the frequency, rate or extent of the UDP-N-acetylglucosamine biosynthetic process.

Identifier: GO:0106279
Parent terms: is a negative regulation of biosynthetic process; is a negative regulation of phosphorus metabolic process; is a negative regulation of nucleobase-containing compound metabolic process; is a negative regulation of small molecule metabolic process; is a regulation of UDP-N-acetylglucosamine biosynthetic process
Regulates: negatively regulates UDP-N-acetylglucosamine biosynthetic process
Aspect: biological process
Evidence codes: IEA electronic annotation

Genes annotated directly (1):
- amdhd2 (amidohydrolase domain containing 2): acts upstream of or within, IEA
